# Cis-trans isomerases (CTI)

Organism: Drosophila melanogaster
Source: FlyBase gene groups

Peptidyl-propyl cis-trans isomerases (PPI) (33):
- CG10907 (uncharacterized protein)
- CG1847 (uncharacterized protein)
- ninaA (neither inactivation nor afterpotential A)
- CG11777 (uncharacterized protein)
- Fkbp12 (FK506-binding protein 12kD)
- CG5071 (uncharacterized protein)
- Fkbp59 (FK506-binding protein 59kD)
- CG7747 (uncharacterized protein)
- CG7768 (uncharacterized protein)
- CG32845 (uncharacterized protein)
- shu (shutdown)
- CG15767 (uncharacterized protein)
- CG17266 (uncharacterized protein)
- CG3492 (uncharacterized protein)
- Cyp40 (Cyclophilin 40)
- CG32236 (uncharacterized protein)
- CG2104 (uncharacterized protein)
- zda (zonda)
- Cypl (Cyclophilin-like)
- CG14715 (uncharacterized protein)
- Fkbp39 (FK506-binding protein 39kD)
- CG8509 (uncharacterized protein)
- Ptpa (Phosphotyrosyl phosphatase activator)
- CG2852 (uncharacterized protein)
- CG11858 (uncharacterized protein)
- CG30350 (uncharacterized protein)
- Moca-cyp (Moca-cyp)
- Fkbp14 (FK506-binding protein 14)
- Cyp1 (Cyclophilin 1)
- dod (dodo)
- CG5808 (uncharacterized protein)
- CG3511 (uncharacterized protein)
- cyp33 (cyclophilin-33)

Maleylacetoacetate isomerases (MALI) (2):
- GstZ1 (Glutathione S transferase Z1)
- GstZ2 (Glutathione S transferase Z2)

Identifier: FBgg0000803
Parent terms: subgroup of Isomerases (ISO)
Child terms with annotated genes: Peptidyl-propyl cis-trans isomerases (PPI) (33); Maleylacetoacetate isomerases (MALI) (2)
